# mRNA cleavage stimulating factor complex

Organism: Macaca mulatta
Source: Gene Ontology annotations
Aspect: cellular component
Evidence codes: IBA biological aspect of ancestor; IEA electronic annotation

A protein complex required for mRNA cleavage but not for poly(A) addition.

Genes annotated directly (3):
- CSTF3 (cleavage stimulation factor subunit 3): part of, IBA; IEA
- CSTF1 (cleavage stimulation factor subunit 1): part of, IBA; IEA
- CSTF2 (cleavage stimulation factor subunit 2): part of, IEA

Identifier: GO:0005848
Parent terms: is a mRNA cleavage factor complex
